# UDP-glucuronate biosynthetic process

Organism: Arabidopsis thaliana
Source: Gene Ontology annotations
Aspect: biological process
Evidence codes: IDA direct assay; IEA electronic annotation

The chemical reactions and pathways resulting in the formation of UDP-glucuronate, a substance composed of glucuronic acid in glycosidic linkage with uridine diphosphate.

Genes annotated directly (4):
- UDG4 (UDP-glucose 6-dehydrogenase family protein): involved in, IDA PMID:18057039; IEA
- UGD1 (UDP-glucose dehydrogenase 1): involved in, IDA PMID:16817893; IEA
- UGD2 (UDP-glucose 6-dehydrogenase family protein): involved in, IDA PMID:18057039; IEA
- UGD3 (UDP-glucose 6-dehydrogenase family protein): involved in, IDA PMID:18057039; IEA

Identifier: GO:0006065
Synonyms: UDP-glucuronate anabolism; UDP-glucuronate biosynthesis; UDP-glucuronate formation; UDP-glucuronate synthesis
Parent terms: is a nucleotide-sugar biosynthetic process; is a carboxylic acid biosynthetic process; is a UDP-glucuronate metabolic process
